Dermal papilla cell, Amniotic fluid
Homo sapiens, CellMarker 2.0

Cell Ontology: CL:0000346
Papers: Overexpression of Nanog in amniotic fluid-derived mesenchymal stem cells accelerates dermal papilla cell activity and promotes hair follicle regeneration. Experimental & molecular medicine 2019 (PMID 31273189)
Tissue: Amniotic fluid
Condition: normal

Marker genes (1):
- ALPP (alkaline phosphatase, placental): reported as ALP; experiment (PMID 31273189)
